# CHAF1A

Organism: Homo sapiens
Source: miEAA, miRTarBase mature

microRNAs (12):
- hsa-let-7b-5p
- hsa-miR-106b-5p
- hsa-miR-155-5p
- hsa-miR-17-5p
- hsa-miR-20a-5p
- hsa-miR-20b-5p
- hsa-miR-26a-5p
- hsa-miR-26b-5p
- hsa-miR-519d-3p
- hsa-miR-590-3p
- hsa-miR-92a-3p
- hsa-miR-93-5p
